Myf5 (myogenic factor 5)
Mus musculus, TransmiR v3, ChIP-seq

Level 1: binding at a predicted promoter (183):
mmu-mir-8100, mmu-mir-3074-2, mmu-mir-7681, mmu-mir-330, mmu-mir-7081, mmu-mir-300, mmu-mir-12195, mmu-mir-12179, mmu-mir-6948, mmu-mir-7687, mmu-mir-1969, mmu-mir-499, mmu-mir-7677, mmu-mir-128-1, mmu-mir-3086, mmu-mir-3058, mmu-mir-298, mmu-mir-6987, mmu-mir-139, mmu-mir-6967-1, mmu-mir-6977, mmu-mir-207, mmu-mir-135b, mmu-mir-1943, mmu-mir-7653,
mmu-mir-7079, mmu-mir-6366, mmu-mir-8119, mmu-mir-345, mmu-mir-1291, mmu-mir-3089, mmu-mir-6404, mmu-mir-7093, mmu-mir-7067, mmu-mir-7065, mmu-mir-6369, mmu-mir-7118, mmu-mir-1946b, mmu-mir-3572, mmu-mir-7b, mmu-mir-1962, mmu-mir-1970c, mmu-mir-7055, mmu-mir-449c, mmu-mir-350, mmu-mir-7005, mmu-mir-1963, mmu-mir-5616, mmu-mir-10b, mmu-mir-376a,
mmu-mir-6516, mmu-mir-1956, mmu-mir-6917, mmu-mir-8111, mmu-mir-1894, mmu-mir-1930, mmu-mir-6371, mmu-mir-12206, mmu-mir-703, mmu-mir-709, mmu-mir-12194, mmu-mir-3966, mmu-mir-7080, mmu-mir-706, mmu-mir-449a, mmu-mir-3099, mmu-mir-667, mmu-mir-6347, mmu-mir-3544, mmu-mir-7689, mmu-mir-7671, mmu-mir-7075, mmu-mir-1938, mmu-mir-5623, mmu-mir-28a,
mmu-mir-1945, mmu-mir-7001, mmu-mir-466f-4, mmu-mir-7685, mmu-mir-3082, mmu-mir-5103, mmu-mir-5112, mmu-mir-12197, mmu-mir-376b, mmu-mir-1954, mmu-mir-33, mmu-mir-1843a, mmu-mir-7091, mmu-mir-30c-1, mmu-mir-6988, mmu-mir-7237, mmu-mir-1191a, mmu-mir-1901, mmu-mir-5104b, mmu-mir-688, mmu-mir-5100, mmu-mir-5709, mmu-mir-7042, mmu-mir-9768, mmu-mir-664,
mmu-mir-3071, mmu-mir-3108, mmu-mir-6902, mmu-mir-1964, mmu-mir-7031, mmu-mir-1934, mmu-mir-7688, mmu-mir-12180, mmu-mir-5619, mmu-mir-6406, mmu-mir-3060, mmu-mir-7037, mmu-mir-137, mmu-mir-7663, mmu-mir-376c, mmu-mir-6398, mmu-mir-1941, mmu-mir-101c, mmu-mir-22, mmu-mir-106b, mmu-mir-582, mmu-mir-12190, mmu-mir-6363, mmu-mir-6911, mmu-mir-338,
mmu-mir-5106, mmu-mir-6958, mmu-mir-12181, mmu-mir-6345, mmu-mir-6982, mmu-mir-449b, mmu-mir-592, mmu-mir-5046, mmu-mir-5620, mmu-mir-93, mmu-mir-6912, mmu-mir-7669, mmu-mir-12185, mmu-mir-7030, mmu-mir-7017, mmu-mir-6928, mmu-mir-654, mmu-mir-1892, mmu-mir-8095, mmu-mir-7656, mmu-mir-486a, mmu-mir-6923, mmu-mir-25, mmu-mir-296, mmu-mir-12201,
mmu-mir-1953, mmu-mir-1904, mmu-mir-8108, mmu-mir-7235, mmu-mir-3100, mmu-mir-6997, mmu-mir-1668, mmu-mir-8094, mmu-mir-30e, mmu-mir-7040, mmu-mir-6937, mmu-mir-12196, mmu-mir-7084, mmu-mir-7039, mmu-mir-7072, mmu-mir-6955, mmu-mir-7000, mmu-mir-196a-1, mmu-mir-6974, mmu-mir-12188, mmu-mir-185, mmu-mir-7659, mmu-mir-6975, mmu-mir-7240, mmu-mir-331,
mmu-mir-7076, mmu-mir-1942, mmu-mir-7220, mmu-mir-12191, mmu-mir-6996, mmu-mir-7231, mmu-mir-687, mmu-mir-3473d

Level 2: binding at a promoter supported by high-throughput data (101):
- mmu-let-7a-2
- mmu-mir-100
- mmu-mir-125b-1
- mmu-mir-1306
- mmu-mir-133b
- mmu-mir-138-2
- mmu-mir-140
- mmu-mir-143
- mmu-mir-145a
- mmu-mir-148b
- mmu-mir-151
- mmu-mir-188
- mmu-mir-191
- mmu-mir-1933
- mmu-mir-1947
- mmu-mir-1958
- mmu-mir-1981
- mmu-mir-1982
- mmu-mir-206
- mmu-mir-210
- mmu-mir-2861
- mmu-mir-3068
- mmu-mir-3084-1
- mmu-mir-3087
- mmu-mir-344-1
- mmu-mir-344-2
- mmu-mir-344b
- mmu-mir-344c
- mmu-mir-344d-1
- mmu-mir-344d-2
- mmu-mir-344d-3
- mmu-mir-344e
- mmu-mir-344g
- mmu-mir-344h-1
- mmu-mir-344h-2
- mmu-mir-3569
- mmu-mir-3618
- mmu-mir-362
- mmu-mir-3960
- mmu-mir-425
- mmu-mir-500
- mmu-mir-501
- mmu-mir-5131
- mmu-mir-5134
- mmu-mir-532
- mmu-mir-5618
- mmu-mir-5624
- mmu-mir-598
- mmu-mir-6374
- mmu-mir-6402
- mmu-mir-6403
- mmu-mir-676
- mmu-mir-6769b
- mmu-mir-677
- mmu-mir-678
- mmu-mir-6896
- mmu-mir-6897
- mmu-mir-6907
- mmu-mir-6908
- mmu-mir-691
- mmu-mir-6910
- mmu-mir-6916
- mmu-mir-692-1
- mmu-mir-6926
- mmu-mir-6929
- mmu-mir-6933
- mmu-mir-694
- mmu-mir-6951
- mmu-mir-6952
- mmu-mir-6954
- mmu-mir-6965
- mmu-mir-697
- mmu-mir-6984
- mmu-mir-6990
- mmu-mir-6994
- mmu-mir-6998
- mmu-mir-7003
- mmu-mir-7009
- mmu-mir-7013
- mmu-mir-7016
- mmu-mir-7019
- mmu-mir-7020
- mmu-mir-7021
- mmu-mir-7036b
- mmu-mir-7048
- mmu-mir-705
- mmu-mir-7061
- mmu-mir-7070
- mmu-mir-7089
- mmu-mir-7115
- mmu-mir-7213
- mmu-mir-7225
- mmu-mir-7238
- mmu-mir-7654
- mmu-mir-7667
- mmu-mir-8093
- mmu-mir-8102
- mmu-mir-8106
- mmu-mir-8107
- mmu-mir-8114
- mmu-mir-877
